Organism: Homo sapiens
Source: miEAA, miRWalk GO mature

microRNAs (14):
hsa-miR-222-3p hsa-miR-193b-3p hsa-miR-30a-5p hsa-miR-27b-3p hsa-miR-320a-3p hsa-miR-92a-3p hsa-miR-425-3p hsa-miR-615-3p hsa-miR-1301-3p hsa-miR-186-5p hsa-miR-26b-5p hsa-miR-34a-5p hsa-miR-15b-5p hsa-miR-484

microRNA set: GO0006108 malate metabolic process
